Organism: Homo sapiens
Source: GenCC gene-disease validity submissions

Genes (1):
- COL8A2 (collagen type VIII alpha 2 chain): strong (autosomal dominant, Labcorp Genetics (formerly Invitae)) PMID:11689488 PMID:15914606

Disease: posterior polymorphous corneal dystrophy 2
Identifier: MONDO:0012199
